# NONHSAG027419

Organism: Homo sapiens
Source: miEAA, NPInter mature

microRNAs (21):
hsa-miR-129-5p, hsa-miR-613, hsa-miR-4295, hsa-miR-19b-1-5p, hsa-miR-130a-3p, hsa-miR-495-3p, hsa-miR-429, hsa-miR-410-3p, hsa-miR-301a-3p, hsa-miR-200b-5p, hsa-miR-454-3p, hsa-miR-3666, hsa-miR-379-3p, hsa-miR-338-3p, hsa-miR-301b-3p, hsa-miR-4676-3p, hsa-miR-5688, hsa-miR-6835-3p, hsa-miR-200c-3p, hsa-miR-340-5p, hsa-miR-130b-3p
